Organism: Canis lupus familiaris
Source: Gene Ontology annotations
Aspect: biological process
Evidence codes: IEA electronic annotation

Genes annotated directly (3):
- CDKN1A (cyclin dependent kinase inhibitor 1A): involved in, IEA
- ING5 (inhibitor of growth family member 5): involved in, IEA
- KAT7 (lysine acetyltransferase 7): involved in, IEA

Further genes annotated to more specific terms (20):
- ACD (ACD shelterin complex subunit and telomerase recruitment factor)
- ANKRD1 (ankyrin repeat domain 1)
- ATM (ATM serine/threonine kinase)
- DACH1 (dachshund family transcription factor 1)
- EXOSC10 (exosome component 10)
- FBXO4 (F-box protein 4)
- GNL3L (G protein nucleolar 3 like)
- HGF (hepatocyte growth factor)
- NAT10 (N-acetyltransferase 10)
- NIBAN2 (niban apoptosis regulator 2)
- PDGFB (platelet derived growth factor subunit B)
- PDGFRB (platelet derived growth factor receptor beta)
- PIF1 (PIF1 5'-to-3' DNA helicase)
- POT1 (protection of telomeres 1)
- PRKD2 (protein kinase D2)
- STN1 (STN1 subunit of CST complex)
- TEN1 (TEN1 subunit of CST complex)
- TERF1 (telomeric repeat binding factor 1)
- TERF2 (telomeric repeat binding factor 2)
- TINF2 (TERF1 interacting nuclear factor 2)

GO term: regulation of DNA biosynthetic process
Any process that modulates the frequency, rate or extent of DNA biosynthetic process.
Identifier: GO:2000278
Synonyms: regulation of DNA anabolism; regulation of DNA biosynthesis; regulation of DNA formation; regulation of DNA synthesis
Parent terms: is a regulation of macromolecule biosynthetic process; is a regulation of DNA metabolic process
Regulates: regulates DNA biosynthetic process
Child terms with annotated genes: regulation of telomere maintenance via telomerase (13); negative regulation of DNA biosynthetic process (13); positive regulation of DNA biosynthetic process (6)
